autosomal dominant tubulointerstitial kidney disease 1
Homo sapiens, Alliance of Genome Resources disease annotations

An autosomal dominant tubulointerstitial kidney disease characterized by elevated serum uric acid (hyperuricemia) due to low fractional excretion of uric acid, defective urinary concentrating ability, 'bland' urinary sediment, and progression to end-stage renal failure that has material basis in heterozygous mutation in the gene encoding uromodulin on chromosome 16p12.

Identifier: DOID:0061122
Synonyms: ADMCKD2; ADTKD1; familial gout-kidney disease; familial gouty nephropathy; familial juvenile gouty nephropathy; Familial Juvenile Hyperuricemic Nephropathy 1
Parent terms: is a autosomal dominant tubulointerstitial kidney disease; is a gout; is a cystic kidney disease
Evidence codes: IAGP association of genotype and phenotype

Associated genes (1):
- UMOD (uromodulin): implicated, IAGP; IAGP PMID:12471200
